serine binding
Gallus gallus, Gene Ontology annotations

Binding to 2-amino-3-hydroxypropanoic acid.

Identifier: GO:0070905
Synonyms: Ser binding
Parent terms: is a amino acid binding; is a carboxylic acid binding; is a cation binding
Aspect: molecular function
Evidence codes: IEA electronic annotation

Genes annotated directly (3):
- SHMT1 (serine hydroxymethyltransferase 1): enables, IEA
- THNSL2 (threonine synthase like 2): enables, IEA
- GRM7 (glutamate metabotropic receptor 7): enables, IEA
